Organism: Homo sapiens
Source: miEAA, GO Annotations indirect mature

microRNAs (1):
hsa-miR-7-5p

microRNA set: sperm DNA decondensation (GO:0035041)
